microRNA set: GO0097208 alveolar lamellar body
Species: Mus musculus
Database: miEAA, miRWalk GO mature

microRNAs (4):
mmu-miR-149-5p, mmu-miR-15a-5p, mmu-miR-301b-3p, mmu-miR-34b-5p
